# heart disease

Organism: Homo sapiens
Source: DISEASES (Jensen lab), experiments channel; confidence from 1 to 5
Further genes annotated only to more specific terms: 695

A cardiovascular system disease that involves the heart.

Genes annotated directly: confidence 1, TIGA (814):
N4BP2L1 KAT5 BRAP TOP1 HHIPL2 MDN1 PNLIP SIX5 ZSWIM1 ANK2 SEMA3C CTSK USP19 CTSA DNAJC25 CETP RNF103 CAPN9 RTN4RL1 ZNF609 ZNF474 MEIOSIN KCNJ13 EIF2B2 NSMCE2
ZFPM1 ZNF280B TMCC2 HEATR1 TAFAZZIN ZCRB1 HGFAC HYOU1 ELAVL4 MYO1G GDI1 BOLL LRPAP1 SELPLG E2F1 NXPH4 BMP6 USP36 NPBWR2 UBE2Q2P16 H2AX PGF TIMELESS LAYN HNRNPM
NFAT5 SPATA25 WT1 SRD5A3 ARHGAP20 UNK RIMKLA SGIP1 PRTG SLC39A8 ZNF10 DMPK SVEP1 ARHGEF16 SMIM33 ARHGAP15 PDS5B ZC3H12D SAPCD1 PRKAR1A TRIM66 KLC3 EIF5 CLCN7 RND2
STAC3 TRARG1 RNASEH2C RAC1 WDR6 SLC22A5 CCHCR1 TINAG PRL RAB11B PNMT TMEM106B MYPOP IGF2R PACSIN1 LPCAT3 GIGYF2 DGKH IFITM3 FKBP8 TRMT11 PPP1R1B LKAAEAR1 FAM120A2P RNF207
PEAK3 DCLK2 RRBP1 GDF15 NAT2 ZNF638 NDUFAF6 C5 GPATCH11 HORMAD1 ZNF280A OAZ1 PLCG1 SPDEF ARHGEF12 EIF2AK2 LOXL1 PLA2G12B C3orf62 DCLRE1B CORO1C C4orf51 RAI1 P4HA1 CFTR
AGPAT1 RBM48 PGAP3 WNT2 ZNF341 PTGR1 TRAF7 EMG1 BMAL1 PPP4R4 EDN3 CD109 NME1 PTGES3L-AARSD1 ABCA1 SLC22A4 MORN1 PSORS1C1 LMF1 KSR2 SHOC1 CASTOR1 ERAP2 OAZ2 ANKRD6
SHROOM3 SAMD10 MSH5 SULT4A1 PSMA3 CBX5 GRB7 INHBC FGGY SERPINA9 WNK2 TAS2R7 PRICKLE1 APOH TAPT1 ZC3H18 PPT2 NABP2 LYRM2 BET1L SLC22A1 TMEM82 PLTP JSRP1 SORBS2
HMGN2 ASXL3 ANKRD31 RBM47 PELO TXNDC8 SIPA1L3 PCDH18 BANK1 PLEKHM2 NPFFR2 RNPEP RIC8A RGS10 KANK3 NEUROD2 DYSF DNAJC18 ADAM19 ZNF43 ISCU FBF1 RBBP5 ALS2CL SGCZ
TMEM119 IMPDH2 NLRC5 SAXO4 LINGO3 TESK2 GEM PPCS VWA7 DOK7 RBPMS2 BLTP3A IRAG1 CBFA2T2 MAP3K1 NOVA2 SERPINA1 SIRT3 GRID2IP SOX30 ACOT8 ALPK3 ARHGAP9 PRDM16 PROM1
SRFBP1 TMED1 RNASEH1 PPP1R37 ZNF589 PLXNA3 NCOA6 GNG10 HORMAD2 TBX20 LIF ZNF140 DENND2B FIGN NLRX1 EFHD1 PRSS45P SGCD BLOC1S3 RNF215 NEDD4 ERBB2 PTPN11 HMGN3 SPMIP5
ANGPTL8 TCAP SHMT2 NAV1 FLNA ZEB1 SERPINA6 TCF19 ANAPC1 RUNDC1 ANGPTL4 EML2 TIMP3 PSPH PGGHG ZNF451 LRRC2 DMRTA2 SRBD1 DALRD3 TWIST1 NME2 PBX2 LRRC25 DSTN
SPPL2B NUPR2 CDH17 STARD3 QPCTL ALLC CWF19L1 TLNRD1 CTSS SLC17A5 CPSF7 EGFL8 NIPAL4 ZMYND12 ANHX PLEKHJ1 CYTH1 RFC5 NINJ1 SPRED2 C19orf38 TP53INP1 RFX4 MCU ACTRT2
BLOC1S5 ACAA2 CLOCK DAGLB DLC1 ACKR4 GRK5 HSD17B12 GOLGA6L4 HLA-DRB1 PPIC CCDC71 P4HTM RHOA LIN28A BMPR1B DENND1B C5orf52 SLC12A5 ELL NOL4 FAM220A GRHL2 ZNF469 OAS1
STXBP4 MZB1 AMH FAM50A SF3A1 FKBP5 TMEM263 RASSF10 LAMB2 MSR1 CEP295NL TRIM47 PRAME ACTR10 ZBED5 HLA-C SPATA24 SLC10A3 BDNF BRCA1 IPO9 CCT6A PDLIM3 DOCK6 PSORS1C2
PKD2L1 NCALD C1R MMD PHB2 PAIP2 PPHLN1 SEC63 CCM2 MIEN1 SAMM50 HSPA12A BCL2L15 MRPS25 ADI1 SMIM11 EHBP1 AMT FOXR1 RPL27A DNAJC13 TRMT61A RPL22 SNX24 GMDS
PRDM6 RPL10 MECOM SNORC CENPW NSUN7 AGER PTGES3L OSM CHGA LSM7 PAPPA RP1 RPS6KA1 IFITM5 TAS2R8 OIT3 KCNK16 RPS7 PEX10 MARK3 NYAP2 EMD CARTPT DDI1
IRF2BP1 C2CD2L FKBPL PSMD13 CRIPTO PPP2R1B NFU1 IL16 GPR153 PRDX1 TAF11 CALCRL EXOC3L2 LXN DSTYK ISYNA1 HECTD4 RPH3A IFITM1 NCOA5 SLC28A1 LAGE3 EEF1E1 KIF14 UHRF1
CERT1 RNF5 GPR4 PCIF1 LEMD2 SART3 NAA25 LIX1 ARMH4 CHRNA3 MVK MLF1 HINFP PIGU AARSD1 DOT1L IP6K3 GLI1 ZNF891 MRM2 HIP1 ATP1B3 UBA52 GFM1 CIMIP7
PML PHIP MESD BTG4 USP4 CD320 PARVB LARGE1 ZNF335 RIC8B MEI4 EMILIN3 IFITM2 CDC25A HDAC9 HES3 KXD1 CYB5B ZHX3 NGF ACAD11 C1S KLHDC8B RPL27 MERTK
WIPI1 IYD FAM240A CNTN2 SUSD2 TFDP2 ATF6B VAT1 FOXL1 NDUFA7 MBTD1 VWDE BLOC1S2 ACOT7 PRKCA EIF6 UBE2D2 ARNT IBTK GOLPH3L PRELID3B ADAMTS3 SLC12A3 INHBE ACTR2
PDE4B PRPF6 MEGF6 TBC1D10A VWA8 COLEC11 PRKCE NANOS2 FOXN3 BHLHA9 NKPD1 CRB1 HMGCR ABCG4 SSBP4 ZEB2 ACTN2 FBXO46 ARID4A RAB26 SERPINA11 FARP1 RPS25 RER1 ERAP1
STN1 NFIA GHSR TTLL6 CCDC157 PNPLA3 VPS11 PITPNA ABI3 SOX17 EPS15 POU2F3 TIMM9 FOXA3 ACOX1 HLA-DQA1 TTC34 SPRY4 DAG1 ASZ1 CALCOCO2 YIPF2 CCDC163 HMBS PRRT1
RSPH6A NICN1 GPBP1L1 EVL UTP18 TRAF1 TRAPPC6A ZNF827 TIMP2 ITPK1 SIK2 PIF1 RGS12 TELO2 TMIE STOML1 FAM20A VARS1 HOATZ TRIM65 ICMT FAM3A PID1 PTPN22 PSIP1
CTRB1 ASTN2 HIPK2 CCDC158 CKM P4HA2 CTAGE1 SDHAF2 TM2D1 H3-3B NECAB3 C1RL COL17A1 FGFBP1 QRICH1 STING1 PDE1A UNC5C PDLIM4 TRAPPC4 TRAFD1 LOX POU5F1 SCGB1C1 NEURL2
BPTF ARFGEF2 NEFL GIPR OAF DLST RNF113B UNC13D BANF2 SYN3 PHKG1 C20orf204 B4GALNT2 TCP11 TIMM17A SNRPC IGFBP7 KDM4B RNF11 IHO1 CKB SOX18 SUMO4 ITGA2 UBL4A
TBC1D21 DNAJC10 ZNF573 SYMPK MATR3 SCD OPHN1 NLRP6 PNPLA5 CTTNBP2 NOTCH4 CCDC17 DHX37 ITGA1 CLSTN3 TEN1 CTRB2 STYK1 GPSM3 SMARCC2 QTMAN AKR1A1 PREX1 LNPEP PRKD1
ARRDC5 SNAPC3 HLF DPAGT1 DDX59 CTR9 MMACHC CHMP3 PSD3 TMEM81 CCDC178 HLA-DQA2 DMWD ZNF100 DNASE1L1 ATP6AP1 CIMAP1A MARK4 RNF41 OPA3 YBX3 CHUK LMOD1 CYSLTR1 RGS19
PXMP4 ZSWIM3 SF3A2 LRRC10B PROB1 CLIC1 TKTL1 PLCH2 NEDD4L MAP4 SOX8 CENATAC GOSR2 SKI PTX4 GRK7 TP53INP2 MAD1L1 FOXO6 TAS2R9 BASP1 PLCL1 RBP5 FTMT DHDDS
NIPSNAP2 SLK SHISA4 RPRML SUMF2 ENSA MRPS17 HERPUD2 R3HDM2 KIAA0586 GPR22 TCTA RPL6 TOMM20L GFPT1 MYT1 MTR MARCHF2 NIPSNAP3B CARM1 ZNF268 CABIN1 HIPK1 CHRAC1 NASP
CRLF1 FGF1 NIPSNAP3A PNLIPRP1 FASTKD4 TMED10 LSM2 NDUFAF3 CASKIN1 RSRC1 CHD5 MRPL38 BRCA2 MMP9 COXFA4L2 PEMT KCNAB1 WDR87 QARS1 TTC39A LPIN3 IFI35 FOXC1 MLIP TIMM29
GNGT2 SLC23A1 CCDC30 EIF4G2 FBXL17 NACAD AP4B1 TXNDC5 SFXN2 CNTRL MUSK HERPUD1 SOX6 ZNF831 MAP1B ELFN1 ARSG MTHFD1L CHCHD2 TLCD5 PHF19 OLFML3 AP3D1 CAMP FOXC2
PIWIL2 CCDC171 ECSCR NOL11 CAMSAP2 COG2 RSBN1 C5orf67 SLC25A34 MARS1 KCNAB2 AGT NOS1 TCEA2 IRAK1BP1 ARMC12 KDELR2 RPS28 CCDC154 HLA-DQB2 FNDC3B RPS6KL1 FGFBP2 C20orf144 DOCK5
SYT7 CFAP161 WBP2 SACK1C MLN SNRPD2 MITF BFSP1 TMEM165 SCML4 CA12 MRTFA SERPINA10 CAMK1D

Genes annotated directly: confidence 2, TIGA (503):
AAGAB, ABCG5, ABCG8, ABHD15, ABHD2, ACAD10, ACYP1, ADAMTS7, ADGRL3, ADORA2A, AGAP3, AIDA, ALDH2, ANKRD13B, ANKRD29, ANKRD52, ANKRD63, ANKS1A, APOA1, APOA4, APOA5, APOB, APOC1, APOC2, APOC3,
APOC4, APOE, APOF, ARHGAP26, ARHGAP42, ARHGEF26, ARMC8, ARMS2, AS3MT, ATIC, ATP11A, ATP1B1, ATP2B1, ATP5MC1, ATP8B2, ATXN2, AXL, B3GNT3, B3GNT8, B9D2, BACH1, BAG2, BAG3, BCAM, BCAP29,
BCAR1, BCAS3, BCKDHA, BLM, BMP1, BORCS7, BROX, BSND, BTNL2, BUB1B, BUD13, C12orf43, C17orf113, C2, C2CD4D, C2orf68, C4A, C4B, CAPG, CARF, CBR4, CCDC63, CCDC85C, CCDC97, CCDC9B,
CCNL1, CCT8, CDC123, CDH13, CDKN1A, CDKN2A, CDKN2B, CELF3, CELSR2, CEP70, CFAP299, CFB, CFDP1, CH25H, CHRNB4, CHST6, CLCNKA, CLCNKB, CLPTM1, CMIP, CNNM2, CNPY2, COG5, COL4A1, COL4A2,
COL6A3, COPS8, COQ10A, CORO6, CPNE5, CRK, CS, CTSH, CUX2, CXCL12, CXCL6, CXCL8, CYP17A1, CYP21A2, CYP46A1, DAB1, DAB2IP, DHODH, DHX36, DHX38, DHX58, DISP2, DMAC2, DMBT1, DMRTA1,
DMTN, DNAJC7, DPH1, DPY19L3, DUS4L, DXO, DYM, DYNC2H1, DYNC2LI1, EDEM2, EDNRA, EHBP1L1, EHMT2, ELAPOR1, EML1, ERICH4, ESYT3, EXOSC5, F7, FAM131C, FAM177B, FAM194C, FAM89B, FAP, FASTK,
FCHO1, FDX1, FES, FGD5, FGD6, FGF5, FHIP2B, FHL3, FLT1, FN1, FTO, FURIN, GABPB2, GALNT4, GCA, GDPD5, GGCX, GGT5, GHDC, GIP, GIT1, GLP1R, GPR149, GTF2I, GTF2IRD1,
GTF2IRD2, GUCY1A1, GUCY1B1, HCRT, HDDC3, HDGFL1, HEATR5B, HHIPL1, HIC1, HLA-DRA, HNF1A, HNRNPA0, HNRNPUL1, HOXC4, HOXC5, HOXC6, HOXC8, HOXC9, HP, HPR, HR, HSPA1A, HSPA1B, HSPA1L, HSPB7,
HSPB9, HTRA1, ICA1L, IFIH1, IFIT2, IFIT3, IGF2BP1, IL23A, IL6R, ILRUN, INAFM2, INPP5B, INPP5F, INSL3, INTS10, IQCH, ITGB5, JAK3, JCAD, KALRN, KANK2, KAT2A, KCNE2, KCNH4, KCNK17,
KCNK5, KCNK7, KCTD10, KDM7A, KLHDC10, KLHL3, KNSTRN, LDLR, LEKR1, LGI3, LINC02881, LINGO4, LIPA, LPA, LPL, LRPPRC, LTBP3, LYSMD1, MAD2L1, MAN2A2, MAP1S, MAP3K11, MAP3K7CL, MAP6, MAPKAPK5,
MARCHF1, MAT2A, MC4R, MCF2L, MED22, MIA3, MILR1, MLH3, MLPH, MMAB, MMP24, MMP24OS, MNT, MORF4L1, MRAS, MRPL9, MRPS6, MSL2, MTAP, MYBPHL, MYL2, MYO1C, MYO1H, N4BP2L2, NBEAL1,
NCF1, NCOR2, NDUFA12, NECTIN2, NEK9, NELFE, NEU1, NGFR, NKIRAS2, NME7, NME9, NOA1, NPC1, NR2C1, NR2C2, NT5C2, NUDT18, NUDT5, OASL, OAZ3, OBP2B, OR52B6, OR52E4, OR52E5, OR52E6,
OR52E8, OR52N1, OR52N2, OR52N4, OR52N5, OR56A3, OR56A5, OR56B1, OVCA2, PAK6, PALLD, PAN2, PAN3, PARP12, PCCB, PCNX3, PCSK9, PDGFD, PECAM1, PHACTR1, PHB1, PHETA1, PHGR1, PHOSPHO1, PHYHIP,
PIP5K1A, PKD1L3, PLCB2, PLCG2, PLEKHA1, PLEKHG1, PLEKHH2, PLG, PLPP3, PMFBP1, POC1B, POLR1C, POLR2B, POLR3D, POM121C, POU3F1, PPP2R3A, PRC1, PRDM8, PRIM2, PRKAA2, PROCR, PRXL2A, PSMD4, PSRC1,
RAB23, RAB44, RAB5C, RASGEF1B, RCCD1, RDX, REEP4, RELA, RELB, REST, RIIAD1, RIOK3, RMC1, RNF181, RORC, RPGRIP1L, RPL7A, SARS1, SAYSD1, SBF2, SCARB1, SCNM1, SCYL1, SEC61A2, SEMA5A,
SEMA6C, SERPINH1, SF3A3, SFTPB, SFTPC, SGSM2, SH2B3, SH2D4B, SH2D6, SHE, SIK3, SIPA1, SKIC2, SLC18A1, SLC22A3, SLC26A4, SLC2A12, SLC39A5, SLC44A4, SLC4A2, SMAD3, SMAD7, SMARCA4, SMG6, SMUG1,
SNF8, SNX27, SORT1, SPC24, SPDYE5, SPECC1L, SPEN, SPINK2, SPOCK1, SPPL3, SRARP, SRR, SRSF3, SSH2, STAG1, STAT2, STAT5B, STKLD1, STRN, SURF1, SURF2, SURF4, SURF6, SV2B, SVIL,
SWAP70, TAF1A, TAOK1, TAS2R1, TBPL1, TBXAS1, TCF21, TCF7L2, TDRD10, TDRD15, TDRKH, TEX2, TGFB1, THEM4, THEM5, THSD7A, TIAL1, TIPE2, TLE2, TLE6, TMEM150A, TMEM170A, TMEM18, TMEM61, TMEM91,
TMOD4, TMUB1, TNS1, TNXB, TOMM40, TP53I13, TRIB1, TRIM22, TRIM34, TRIM5, TRIM6, TRIM73, TRPC4AP, TSBP1, TSPAN14, TSR1, TTLL11, TXNL4B, UBC, UBE2H, UBE2Q1, UBE2Z, UBE3B, UMPS, UNC13A,
UNC45A, USP24, USP39, UTP11, VAMP5, VAMP8, VEZT, VPS33B, VPS72, WBP1L, WDR12, WHR1, YWHAE, ZBTB12, ZBTB17, ZC2HC1C, ZC3HC1, ZFPM2, ZNF385C, ZNF507, ZNF554, ZNF555, ZNF556, ZNF57, ZNF652,
ZNF77, ZNRD2, ZPR1

Identifier: DOID:114
Synonyms: cardiac disease; cardiac diseases; heart diseases
Parent terms: is a thoracic disease; is a cardiovascular system disease
Child terms with annotated genes: cardiomyopathy (65); heart conduction disease (566); congenital heart disease (33); heart valve disease (20); congestive heart failure (14); Cardiac Arrhythmias (566); Cardiomegaly (65); Ventricular Outflow Obstruction (20); Myocardial Ischemia (451); heart aneurysm (3)
